Organism: Mus musculus
Source: Gene Ontology annotations
Aspect: biological process
Evidence codes: ISO sequence orthology

Genes annotated directly (1):
- Ezr (ezrin): acts upstream of positive effect, ISO

GO term: positive regulation of interleukin-2-mediated signaling pathway
Any process that activates or increases the frequency, rate or extent of interleukin-2-mediated signaling pathway.
Identifier: GO:1902207
Synonyms: positive regulation of IL-2-mediated signaling pathway; positive regulation of interleukin-2-mediated signalling pathway; up regulation of IL-2-mediated signaling pathway; up regulation of interleukin-2-mediated signaling pathway; up regulation of interleukin-2-mediated signalling pathway; up-regulation of IL-2-mediated signaling pathway
Parent terms: is a positive regulation of cytokine-mediated signaling pathway; is a regulation of interleukin-2-mediated signaling pathway
Regulates: positively regulates interleukin-2-mediated signaling pathway
